Organism: Homo sapiens
Source: Gene Ontology annotations
Aspect: biological process
Evidence codes: IBA biological aspect of ancestor; IDA direct assay; IEA electronic annotation; ISS sequence or structural similarity

Genes annotated directly (3):
- ATP7A: involved in, ISS; IBA
- SLC31A1 (solute carrier family 31 member 1): involved in, IDA PMID:16135512; IDA PMID:19740744; IDA PMID:23658018; ISS; 2 more
- SLC31A2 (solute carrier family 31 member 2): involved in, IDA PMID:17944601

Genes annotated directly: involved in, IBA (4):
- ATP7B
- STEAP2 (STEAP2 metalloreductase)
- STEAP3 (STEAP3 metalloreductase)
- STEAP4 (STEAP4 metalloreductase)

GO term: copper ion import
The directed movement of copper ions into a cell or organelle.
Identifier: GO:0015677
Synonyms: copper ion uptake
Parent terms: is a copper ion transport
